Organism: Mus musculus
Source: Gene Ontology annotations
Aspect: cellular component
Evidence codes: IEA electronic annotation; ISO sequence orthology; ISS sequence or structural similarity

Genes annotated directly (1):
- Serpina5 (serine (or cysteine) peptidase inhibitor, clade A, member 5): part of, ISS; IEA; ISO

GO term: protein C inhibitor-TMPRSS11E complex
A heterodimeric protein complex that contains protein C inhibitor (SERPINA5) and transmembrane protease serine 11E (TMPRSS11E); formation of the complex inhibits the serine protease activity of transmembrane protease serine 11E.
Identifier: GO:0036025
Synonyms: PCI-TMPRSS11E complex; plasma serine protease inhibitor-TMPRSS11E complex; protein C inhibitor-transmembrane protease serine 11E complex; serpin A5-TMPRSS11E complex; SERPINA5-TMPRSS11E complex
Parent terms: is a serine protease inhibitor complex
